Lachancea kluyveri: curated Gene Ontology annotations
Source: UniProt-GOA
Evidence codes: ISS sequence or structural similarity

mitochondrial matrix (cellular component, GO:0005759)
- GRX5 (Monothiol glutaredoxin-5, mitochondrial): located in, ISS
